# RNA polymerase II CTD heptapeptide repeat kinase activity

Organism: Candida albicans SC5314
Source: Gene Ontology annotations
Aspect: molecular function
Evidence codes: IBA biological aspect of ancestor; IEA electronic annotation

Catalysis of the reaction: ATP + RNA polymerase II large subunit CTD heptapeptide repeat (consensus YSPTSPS) = ADP + H+ + phosphorylated RNA polymerase II.

Genes annotated directly (4):
- HOG1 (mitogen-activated protein kinase): enables, IEA
- CRK1 (cyclin-dependent serine/threonine protein kinase): enables, IBA
- CAALFM_C302260CA (cyclin-dependent serine/threonine protein kinase): enables, IEA; IBA
- KIN28: enables, IBA

Identifier: GO:0008353
Synonyms: RNA polymerase II carboxy-terminal domain kinase activity
Parent terms: is a protein serine/threonine kinase activity; is a RNA polymerase II CTD heptapeptide repeat modifying activity
Child terms with annotated genes: RNA polymerase II CTD heptapeptide repeat S2 kinase activity (1); RNA polymerase II CTD heptapeptide repeat S5 kinase activity (1)
